# PMC5981095 F5

Organism: Homo sapiens
Source: Enrichr library PFOCR Pathways 2023
Set type: genes read from a pathway figure of a published paper
Resource: https://pfocr.wikipathways.org/

Genes (15):
CDH2, CP, CRK, CUX2, DAB1, EPHA4, FOXG1, NECTIN1, NECTIN3, RAPGEF2, SATB1, SATB2, SRC, TBR1, VLDLR

Study: PMC5981095
